Organism: Homo sapiens
Source: miEAA, miRTarBase mature

microRNAs (45):
hsa-miR-1252-3p, hsa-miR-1260a, hsa-miR-1260b, hsa-miR-139-5p, hsa-miR-1468-3p, hsa-miR-15a-5p, hsa-miR-15b-5p, hsa-miR-16-5p, hsa-miR-188-3p, hsa-miR-18a-5p, hsa-miR-18b-5p, hsa-miR-195-5p, hsa-miR-19a-3p, hsa-miR-19b-3p, hsa-miR-203a-3p, hsa-miR-21-5p, hsa-miR-24-1-5p, hsa-miR-24-2-5p, hsa-miR-302c-5p, hsa-miR-3143, hsa-miR-3156-3p, hsa-miR-3161, hsa-miR-338-5p, hsa-miR-3668, hsa-miR-409-3p,
hsa-miR-424-5p, hsa-miR-4291, hsa-miR-4517, hsa-miR-4524a-5p, hsa-miR-4524b-5p, hsa-miR-4703-3p, hsa-miR-4735-3p, hsa-miR-497-5p, hsa-miR-503-5p, hsa-miR-539-5p, hsa-miR-545-3p, hsa-miR-548aj-5p, hsa-miR-548aw, hsa-miR-548f-5p, hsa-miR-548g-5p, hsa-miR-548x-5p, hsa-miR-646, hsa-miR-6838-5p, hsa-miR-7852-3p, hsa-miR-99a-5p

microRNA set: ZNF367
